ZNF592 (zinc finger protein 592)
Homo sapiens, TransmiR v3, ChIP-seq

Level 1: binding at a predicted promoter (55):
- hsa-mir-6799
- hsa-mir-6784
- hsa-mir-548o
- hsa-mir-6724-1
- hsa-mir-7155
- hsa-mir-658
- hsa-mir-4761
- hsa-mir-6504
- hsa-mir-6859-3
- hsa-mir-4664
- hsa-mir-6893
- hsa-mir-3137
- hsa-mir-486-1
- hsa-mir-10525
- hsa-mir-6752
- hsa-mir-4773-2
- hsa-mir-7854
- hsa-mir-3940
- hsa-mir-130b
- hsa-mir-29c
- hsa-mir-4710
- hsa-mir-6755
- hsa-mir-10401
- hsa-mir-6516
- hsa-mir-3163
- hsa-mir-6859-1
- hsa-mir-1233-1
- hsa-mir-9900
- hsa-mir-652
- hsa-mir-301b
- hsa-mir-12136
- hsa-mir-3648-1
- hsa-mir-1303
- hsa-mir-6741
- hsa-mir-593
- hsa-mir-6716
- hsa-mir-4754
- hsa-mir-6073
- hsa-mir-10394
- hsa-mir-4518
- hsa-mir-3202-2
- hsa-mir-1244-1
- hsa-mir-1301
- hsa-mir-3978
- hsa-mir-8072
- hsa-mir-29b-2
- hsa-mir-4435-1
- hsa-mir-6515
- hsa-mir-661
- hsa-mir-6724-3
- hsa-mir-5093
- hsa-mir-10398
- hsa-mir-6847
- hsa-mir-4522
- hsa-mir-1285-2

Level 2: binding at a promoter supported by high-throughput data (48):
hsa-let-7i, hsa-mir-1236, hsa-mir-1254-1, hsa-mir-1256, hsa-mir-1306, hsa-mir-17, hsa-mir-18a, hsa-mir-1908, hsa-mir-1914, hsa-mir-19a, hsa-mir-19b-1, hsa-mir-20a, hsa-mir-21, hsa-mir-30c-1, hsa-mir-30e, hsa-mir-3176, hsa-mir-3181, hsa-mir-3618, hsa-mir-3680-1, hsa-mir-3680-2, hsa-mir-4498, hsa-mir-4519, hsa-mir-4727, hsa-mir-4738, hsa-mir-5000,
hsa-mir-5581, hsa-mir-5587, hsa-mir-5695, hsa-mir-570, hsa-mir-579, hsa-mir-589, hsa-mir-6070, hsa-mir-626, hsa-mir-640, hsa-mir-647, hsa-mir-6512, hsa-mir-659, hsa-mir-6728, hsa-mir-6734, hsa-mir-6766, hsa-mir-6775, hsa-mir-6816, hsa-mir-6846, hsa-mir-6866, hsa-mir-6868, hsa-mir-762, hsa-mir-92a-1, hsa-mir-937
